MYBL2 (part 2 of 4)
Homo sapiens, Harmonizome dataset ENCODE Transcription Factor Targets

v-myb avian myeloblastosis viral oncogene homolog-like 2. The protein encoded by this gene, a member of the MYB family of transcription factor genes, is a nuclear protein involved in cell cycle progression. The encoded protein is phosphorylated by cyclin A/cyclin-dependent kinase 2 during the S-phase of the cell cycle and possesses both activator and repressor activities. It has been shown to activate the cell division cycle 2, cyclin D1, and insulin-like growth factor-binding protein 5 genes. Two transcript variants encoding different isoforms have been found for this gene. [provided by RefSeq, Jul 2013] (NCBI Entrez Gene Database, 4605)

Link: http://www.ncbi.nlm.nih.gov/gene/4605
Set type: transcription factor
Association: target gene-transcription factor associations by binding of transcription factor near transcription start site of gene
Measurement: transcription factor DNA-binding by ChIP-seq

Genes, continued:
ERCC3, ERCC4, ERCC5, ERCC6, ERCC6L, ERCC6L2, ERCC6L2-AS1, ERCC8, ERF, ERG28, ERGIC1, ERGIC2, ERGIC3, ERH, ERI1, ERI2, ERI3, ERICH6, ERLEC1, ERLIN1, ERLIN2, ERLN, ERMARD, ERMP1, ERN1,
ERO1B, ERP29, ERP44, ERRFI1, ERV3-1, ESCO1, ESCO2, ESD, ESF1, ESPL1, ESR2, ESRP2, ESRRA, ESS2, ESYT1, ESYT2, ESYT3, ETAA1, ETF1, ETFA, ETFB, ETFDH, ETFRF1, ETHE1, ETNK1,
ETNPPL, ETS2, ETV2, ETV3, ETV4, ETV5, ETV6, EVA1A, EVA1B, EVI5L, EVPL, EWSR1, EXD1, EXD2, EXD3, EXO1, EXO5, EXOC1, EXOC2, EXOC3, EXOC3-AS1, EXOC3L1, EXOC3L4, EXOC4, EXOC5,
EXOC6B, EXOC7, EXOC8, EXOG, EXOSC1, EXOSC2, EXOSC3, EXOSC4, EXOSC5, EXOSC6, EXOSC7, EXOSC8, EXOSC9, EXT1, EXTL1, EXTL2, EYA3, EZH1, EZH2, EZR, F10, F11, F11R, F12, F13B,
F2, F3, F5, F7, FA2H, FAABTP, FAAH, FAAP100, FAAP20, FAAP24, FABP1, FABP3, FABP5, FABP5P3, FADD, FADS1, FADS2, FAF1, FAF2, FAH, FAHD1, FAHD2A, FAIM, FAM110A, FAM111A,
FAM111B, FAM114A2, FAM117A, FAM117B, FAM120A, FAM120AOS, FAM120B, FAM131A, FAM133B, FAM135A, FAM13B, FAM149B1, FAM151B, FAM156A, FAM161A, FAM161B, FAM162A, FAM167B, FAM168A, FAM168B, FAM169A, FAM171A2, FAM174A, FAM174C, FAM177A1,
FAM180B, FAM184A, FAM185A, FAM186A, FAM193B, FAM201A, FAM20A, FAM20B, FAM20C, FAM216A, FAM219A, FAM219B, FAM220A, FAM222A, FAM222B, FAM227B, FAM229B, FAM234A, FAM234B, FAM241A, FAM24A, FAM24B, FAM24B-CUZD1, FAM27B, FAM32A,
FAM3C, FAM43B, FAM47E, FAM47E-STBD1, FAM53B, FAM53C, FAM76A, FAM76B, FAM86B1, FAM86B2, FAM86C1P, FAM86C2P, FAM86DP, FAM86FP, FAM8A1, FAM91A1, FAN1, FANCA, FANCC, FANCD2, FANCE, FANCF, FANCG, FANCI, FANCL,
FANCM, FARP1, FARP2, FARS2, FARSA, FARSB, FAS, FAS-AS1, FASN, FASTK, FASTKD1, FASTKD2, FASTKD3, FASTKD4, FASTKD5, FAT4, FAU, FAXDC2, FBF1, FBH1, FBL, FBLN1, FBLN7, FBXL12, FBXL13,
FBXL14, FBXL15, FBXL17, FBXL18, FBXL19-AS1, FBXL20, FBXL21P, FBXL5, FBXL8, FBXL9P, FBXO11, FBXO15, FBXO17, FBXO2, FBXO21, FBXO22, FBXO24, FBXO27, FBXO28, FBXO30, FBXO31, FBXO33, FBXO34, FBXO36, FBXO38,
FBXO4, FBXO42, FBXO43, FBXO44, FBXO45, FBXO46, FBXO48, FBXO5, FBXO7, FBXO8, FBXO9, FBXW11, FBXW2, FBXW4, FBXW5, FBXW7, FBXW8, FBXW9, FCF1, FCGRT, FCHO1, FCHO2, FCHSD2, FCSK, FDFT1,
FDPS, FDX1, FDX2, FDXACB1, FDXR, FEM1A, FEM1B, FEM1C, FEN1, FER, FERMT1, FERMT3, FERRY3, FEZ2, FFAR1, FGA, FGD4, FGD6, FGF1, FGFBP3, FGFR1, FGFR1OP2, FGFR4, FGG, FGGY,
FGL1, FH, FHIP1A, FHIP1B, FHIT, FHOD1, FIBP, FIG4, FIGN, FIMP1, FIP1L1, FIRRM, FIS1, FITM1, FITM2, FIZ1, FKBP10, FKBP14, FKBP15, FKBP1A, FKBP1A-SDCBP2, FKBP1B, FKBP2, FKBP3, FKBP5,
FKBP7, FKBP9, FKBPL, FKTN, FLAD1, FLCN, FLII, FLJ13224, FLJ21408, FLJ30679, FLJ33534, FLJ36777, FLJ37035, FLJ37201, FLJ42351, FLNB, FLOT2, FLT3LG, FLVCR1, FLVCR1-DT, FLVCR2, FLYWCH1, FLYWCH2, FMC1, FMNL2,
FMNL3, FMO5, FMR1-AS1, FN1, FN3K, FN3KRP, FNBP1, FNBP4, FNDC3A, FNDC3B, FNDC4, FNDC8, FNIP1, FNIP2, FNTA, FNTB, FOS, FOSB, FOSL1, FOSL2, FOXA1, FOXA2, FOXA3, FOXD2, FOXJ3,
FOXK2, FOXM1, FOXN2, FOXO3, FOXP1, FOXP4, FOXQ1, FOXRED1, FOXRED2, FPGS, FPGT, FPGT-TNNI3K, FRA10AC1, FRAS1, FRAT1, FRAT2, FRG1, FRG1BP, FRK, FRMD3, FRMD6-AS1, FRMD8, FRS2, FRS3, FRYL,
FSAF1, FSCN1, FSD1L, FSIP1, FSIP2, FST, FSTL3, FTCD, FTCDNL1, FTH1, FTL, FTO, FTSJ3, FTX, FUBP1, FUBP3, FUCA1, FUCA2, FUNDC1, FUNDC2, FUOM, FUS, FUT2BP, FUT5, FUT6,
FUT8, FXN, FXR1, FXR2, FXYD1, FYB2, FYN, FYRD1, FYTTD1, FZD1, FZD3, FZD4, FZD5, FZD7, FZD9, FZR1, G0S2, G2E3, G3BP1, G3BP2, G6PC1, G6PC3, G6PD, GAA, GAB1,
GAB2, GABARAP, GABARAPL1, GABARAPL2, GABPA, GABPB1, GABPB1-IT1, GAD1, GADD45A, GADD45B, GADD45GIP1, GAK, GALE, GALK1, GALK2, GALM, GALNS, GALNT11, GALNT4, GALT, GAMT, GAN, GANAB, GANC, GAPDH,
GAPVD1, GAR1, GAREM1, GARRE1, GARS1, GART, GAS2, GAS2L1, GAS2L3, GAS5, GASK1B, GAST, GATA4, GATAD1, GATAD2B, GATB, GATC, GATD1, GATD3, GBA1LP, GBA2, GBE1, GBF1, GCA, GCAT,
GCC1, GCC2, GCDH, GCFC2, GCH1, GCHFR, GCKR, GCLC, GCLM, GCN1, GCNT2, GCSH, GDAP1, GDAP1L1, GDAP2, GDE1, GDF1, GDF15, GDF7, GDF9, GDI2, GDPD1, GDPD3, GDPD5, GDPGP1,
GEMIN2, GEMIN4, GEMIN5, GEMIN6, GEMIN7, GEMIN8P4, GEN1, GET3, GET4, GFAP, GFER, GFI1, GFI1B, GFM1, GFM2, GFOD1, GFOD2, GFPT1, GFUS, GGA1, GGA2, GGA3, GGACT, GGCT, GGCX,
GGH, GGNBP2, GGPS1, GGT5, GGT7, GH1, GHDC, GHITM, GHRL, GID4, GID8, GIGYF2, GIN1, GINM1, GINS1, GINS2, GINS3, GINS4, GIPC1, GIT1, GIT2, GJB1, GJC2, GK, GK5,
GKAP1, GLA, GLB1, GLB1L, GLCCI1, GLCE, GLDC, GLE1, GLG1, GLI1, GLI4, GLMN, GLO1, GLOD4, GLRX, GLRX2, GLRX5, GLS, GLT8D1, GLTPD2, GLUD1, GLUL, GLYCTK, GM2A, GMCL1,
GMDS, GMEB1, GMEB2, GMFB, GMNN, GMPPA, GMPPB, GMPR2, GMPS, GNA11, GNA12, GNA13, GNAI2, GNAI3, GNB1, GNB1L, GNB2, GNG3, GNG4, GNG5, GNL2, GNL3, GNMT, GNPAT, GNPDA1,
GNPDA2, GNPNAT1, GNPTG, GNRHR2, GNS, GOLGA1, GOLGA2, GOLGA3, GOLGA4, GOLGA5, GOLGA7, GOLGA8B, GOLGB1, GOLIM4, GOLM2, GOLPH3, GOLPH3L, GOLT1A, GOLT1B, GON4L, GON7, GOPC, GORAB, GORASP1, GORASP2,
GOSR1, GOSR2, GOT1, GOT2, GPAA1, GPALPP1, GPAT4, GPATCH1, GPATCH11, GPATCH2, GPATCH3, GPATCH4, GPATCH8, GPBP1, GPBP1L1, GPC3, GPC6, GPCPD1, GPD1, GPD1L, GPER1, GPHA2, GPHN, GPHRA, GPHRB,
GPN1, GPN2, GPN3, GPR107, GPR108, GPR119, GPR137, GPR137C, GPR155, GPR160, GPR176, GPR19, GPR3, GPR35, GPR39, GPRC5B, GPRC5C, GPS2, GPSM2, GPT, GPT2, GPX1, GPX2, GPX3, GPX4,
GPX7, GRAMD1A, GRAMD2A, GRB14, GRB2, GRB7, GREB1, GRHL1, GRHPR, GRIPAP1, GRK2, GRK3, GRK4, GRK5, GRK6, GRN, GRPEL1, GRPEL2, GRSF1, GRWD1, GSAP, GSDMB, GSDMD, GSDME, GSE1,
GSK3A, GSK3B, GSPT1, GSR, GSS, GSTA4, GSTA7P, GSTCD, GSTK1, GSTM4, GSTO1, GSTT1, GSTZ1, GTF2A1, GTF2A2, GTF2B, GTF2E1, GTF2E2, GTF2F1, GTF2F2, GTF2H1, GTF2H2, GTF2H2B, GTF2H2C, GTF2H2C_2,
GTF2H3, GTF2H5, GTF2I, GTF2IP1, GTF2IRD1, GTF2IRD2, GTF2IRD2B, GTF3A, GTF3C1, GTF3C2, GTF3C3, GTF3C4, GTF3C5, GTF3C6, GTPBP1, GTPBP10, GTPBP2, GTPBP3, GTPBP4, GTPBP8, GTSE1, GTSE1-DT, GTSF1L, GUCD1, GUF1,
GUK1, GUSB, GUSBP1, GUSBP11, GUSBP15, GUSBP2, GUSBP3, GUSBP4, GXYLT1, GYG1, GYS1, H1-0, H1-10, H1-10-AS1, H1-2, H1-4, H1-5, H2AC11, H2AC12, H2AC13, H2AC14, H2AC15, H2AC16, H2AC17, H2AC18,
H2AC19, H2AC20, H2AC21, H2AC4, H2AC6, H2AC7, H2AC8, H2AJ, H2AX, H2AZ1, H2AZ2, H2BC10, H2BC11, H2BC12, H2BC13, H2BC14, H2BC15, H2BC17, H2BC18, H2BC20P, H2BC21, H2BC3, H2BC4, H2BC5, H2BC7,
H2BC8, H2BC9, H2BP1, H3-3A, H3-3B, H3-4, H3C1, H3C10, H3C13, H3C14, H3C15, H3C2, H3C3, H3C4, H3C6, H3C7, H3C8, H3P6, H4C1, H4C11, H4C12, H4C14, H4C15, H4C16, H4C2,
H4C3, H4C4, H4C5, H4C8, H6PD, HAAO, HABP4, HACD1, HACD2, HACD3, HACE1, HACL1, HACL2, HADH, HADHA, HADHB, HAGH, HAL, HAP1, HAPSTR1, HARBI1, HARS1, HARS2, HAS3, HASPIN,
HAT1, HAUS1, HAUS2, HAUS3, HAUS4, HAUS5, HAUS6, HAUS8, HAVCR1, HAX1, HBP1, HBQ1, HBS1L, HCFC1, HCFC1R1, HCFC2, HCG11, HCG18, HCG25, HCN2, HCN3, HCRT, HDAC1, HDAC10, HDAC11,
HDAC2, HDAC3, HDAC4, HDAC5, HDAC7, HDDC2, HDDC3, HDGF, HDGFL2, HDHD2, HDIP1, HDLBP, HEATR1, HEATR3, HEATR5A, HEATR5B, HEATR6, HEBP2, HECTD1, HECTD2, HECTD3, HECTD4, HELB, HELLS, HELQ,
HELZ, HELZ2, HEMK1, HEMK2, HEPACAM, HERC1, HERC2P3, HERC4, HERC5, HERPUD1, HERPUD2, HES1, HES3, HES4, HES6, HES7, HEXA, HEXA-AS1, HEXB, HEXD, HEXIM1, HEXIM2, HEY1, HEY2, HFE,
HGD, HGFAC, HGS, HGSNAT, HHEX, HIBADH, HIBCH, HIC2, HID1, HIF1A, HIF1AN, HIGD1A, HIGD2A, HIGD2B, HIKESHI, HILPDA, HINFP, HINT1, HINT2, HINT3, HIPK1, HIPK2, HIPK3, HIRA, HIRIP3,
HIVEP1, HIVEP2, HJURP, HJV, HK2, HKDC1, HLA-E, HLA-L, HLCS, HLF, HLTF, HM13, HMBOX1, HMBS, HMCES, HMG20A, HMGA1, HMGA2, HMGB1, HMGB2, HMGCL, HMGCR, HMGCS1, HMGN1, HMGN2,
HMGN3, HMGN4, HMGN5, HMGXB3, HMGXB4, HMMR, HMOX1, HMOX2, HNF1A, HNF1A-AS1, HNF1B, HNF4A, HNMT, HNRNPA0, HNRNPA1, HNRNPA1L2, HNRNPA1P10, HNRNPA2B1, HNRNPA3, HNRNPAB, HNRNPC, HNRNPD, HNRNPDL, HNRNPF, HNRNPH1,
HNRNPH2, HNRNPH3, HNRNPK, HNRNPL, HNRNPLL, HNRNPM, HNRNPR, HNRNPU, HNRNPUL1, HNRNPUL2, HNRNPUL2-BSCL2, HOMER1, HOMEZ, HOOK1, HOOK2, HOOK3, HOXA4, HOXA5, HOXD1, HP, HP1BP3, HPCA, HPCAL1, HPD, HPF1,
HPN, HPR, HPS1, HPS3, HPS4, HPS5, HPS6, HRG, HROB, HS1BP3, HS2ST1, HS3ST3B1, HS6ST1, HSBP1L1, HSCB, HSD11B1L, HSD11B2, HSD17B11, HSD17B12, HSD17B14, HSD17B2, HSD17B4, HSD17B7, HSD17B7P2, HSD3B7,
HSDL1, HSDL2, HSF2, HSF2BP, HSF4, HSP90AA1, HSP90AB1, HSP90B1, HSPA13, HSPA14, HSPA1L, HSPA2, HSPA4, HSPA4L, HSPA5, HSPA6, HSPA8, HSPA9, HSPB1, HSPB6, HSPB9, HSPBAP1, HSPBP1, HSPD1, HSPE1,
HSPE1-MOB4, HSPG2, HSPH1, HTR5A, HTRA2, HTT, HTT-AS, HUS1, HYAL2, HYAL3, HYCC1, HYCC2, HYKK, HYOU1, HYPK, IARS1, IARS2, IBA57, IBTK, ICA1L, ICAM1, ICAM4, ICE1, ICE2, ICOSLG,
ID1, ID2, ID3, IDE, IDH1, IDH2, IDH3B, IDI1, IDNK, IDUA, IER2, IER3, IER3IP1, IER5, IER5L, IFI27L1, IFI30, IFI35, IFIH1, IFIT5, IFITM2, IFITM3, IFNAR1, IFNGR1, IFNLR1,
IFRD1, IFRD2, IFT122, IFT140, IFT172, IFT20, IFT22, IFT25, IFT38, IFT46, IFT52, IFT56, IFT70A, IFT70B, IFT74, IFT80, IFT88, IFTAP, IGDCC3, IGF2-AS, IGF2BP1, IGF2BP2, IGF2BP2-AS1, IGF2BP3, IGF2R,
IGFALS, IGFBP1, IGFBP4, IGFBP6, IGFLR1, IGHMBP2, IGSF1, IGSF23, IHH, IK, IKBIP, IKBKG, IKZF3, IKZF5, IL11RA, IL12A, IL13RA1, IL17B, IL17F, IL17RB, IL17RC, IL17RE, IL1R1, IL1RAP, IL27,
IL32, IL4I1, IL4R, IL6R, IL6ST, IL7, ILF2, ILF3, ILK, ILKAP, ILRUN, IMMP1L, IMMP2L, IMMT, IMP3, IMP4, IMPA1, IMPA2, IMPDH2, INAFM1, INAVA, INCA1, INCENP, INF2, ING1,
ING2, ING3, ING4, ING5, INHA, INHBC, INHBE, INIP, INKA1, INKA2, INO80, INO80B, INO80B-WBP1, INO80C, INO80D, INO80E, INPP1, INPP4A, INPP5D, INPP5E, INPP5F, INPP5K, INSIG2, INSM2, INSR,
INTS1, INTS10, INTS12, INTS13, INTS14, INTS15, INTS2, INTS3, INTS4, INTS5, INTS6, INTS7, INTS8, INTS9, INVS, IP6K1, IP6K2, IPMK, IPO11, IPO13, IPO4, IPO7, IPO8, IPO9, IPPK,
IQCB1, IQCC, IQCE, IQCH, IQCK, IQCN, IQGAP2, IQGAP3, IQSEC3, IQUB, IRAG1-AS1, IRAK2, IRAK4, IREB2, IRF1, IRF2, IRF2BP1, IRF2BP2, IRF2BPL, IRF3, IRF5, IRF9, IRGQ, IRS1, IRX3,
ISCA1, ISCU, ISG20, ISG20L2, ISL2, ISM1, ISM2, ISOC1, ISOC2, IST1, ISX, ISY1, ISY1-RAB43, ISYNA1, ITCH, ITFG1, ITFG2, ITGA1, ITGA6, ITGAE, ITGAV, ITGB1, ITGB1BP1, ITGB1BP2, ITGB3BP,
ITGB5, ITIH1, ITIH2, ITIH3, ITM2B, ITM2C, ITPA, ITPKA, ITPKC, ITPR1, ITPR2, ITPRID2, ITPRIPL1, ITPRIPL2, ITSN1, ITSN2, IVD, IVNS1ABP, IWS1, IZUMO4, JADE1, JADE2, JAG1, JAGN1, JAK2,
JAK3, JARID2, JKAMP, JMJD1C, JMJD4, JMJD6, JMJD7, JMJD7-PLA2G4B, JMY, JOSD1, JPT1, JPT2, JPX, JRK, JRKL, JTB, JUN, JUNB, JUND, JUP, KAAG1, KANK1, KANK2, KANK4, KANSL1L,
KANSL2, KANSL3, KARS1, KAT2A, KAT5, KAT6A, KAT6B, KAT7, KAT8, KATNA1, KATNB1, KATNBL1, KATNIP, KAZALD1, KBTBD2, KBTBD3, KBTBD4, KBTBD6, KBTBD7, KBTBD8, KCMF1, KCNAB2, KCNB1, KCNC3, KCNE3,
KCNG3, KCNH1, KCNJ11, KCNQ1OT1, KCTD10, KCTD11, KCTD13, KCTD14, KCTD15, KCTD16, KCTD18, KCTD19, KCTD2, KCTD20, KCTD21, KCTD3, KCTD5, KCTD6, KCTD7, KCTD9, KDELR1, KDELR2, KDF1, KDM1A, KDM1B,
KDM3A, KDM3B, KDM4A, KDM4B, KDM4C, KDM4D, KDM5A, KDM5B, KDM5C, KDM5D, KDM6B, KDM7A, KDM8, KDSR, KEAP1, KGD4, KHDC4, KHDRBS1, KHK, KHNYN, KHSRP, KIAA0232, KIAA0319L, KIAA0513, KIAA0586,
KIAA0753, KIAA1143, KIAA1191, KIAA1328, KIAA1586, KIAA1958, KIAA2013, KICS2, KIDINS220, KIF11, KIF12, KIF13A, KIF14, KIF15, KIF16B, KIF18A, KIF18B, KIF1B, KIF1C, KIF20A, KIF20B, KIF21A, KIF22, KIF23, KIF24,
KIF27, KIF2A, KIF2C, KIF3A, KIF3B, KIF3C, KIF4A, KIF5B, KIF9, KIFAP3, KIFBP, KIFC2, KIFC3, KIN, KISS1R, KIZ, KLB, KLC1, KLC2, KLC4, KLF10, KLF11, KLF13, KLF15, KLF16,
KLF3, KLF5, KLF6, KLF7, KLF9, KLHDC1, KLHDC10, KLHDC2, KLHDC3, KLHDC4, KLHDC8B, KLHDC9, KLHL10, KLHL11, KLHL12, KLHL14, KLHL17, KLHL18, KLHL20, KLHL21, KLHL22, KLHL23, KLHL24, KLHL27, KLHL28,
KLHL30, KLHL36, KLHL42, KLHL5, KLHL7, KLHL8, KLHL9, KLKB1, KLLN, KMT2A, KMT2C, KMT2D, KMT2E, KMT5A, KMT5B, KMT5C, KNL1, KNOP1, KNSTRN, KNTC1, KPNA2, KPNA3, KPNA4, KPNA5, KPNA6,
KPNA7, KPNB1, KPTN, KRABD5, KRAS, KRCC1, KREMEN1, KRI1, KRIT1, KRR1, KRT10-AS1, KRT18, KRT19, KRT8, KRTAP10-12, KRTAP10-6, KRTAP3-1, KRTAP5-7, KRTCAP2, KTI12, KXD1, KYAT1, KYAT3, KYNU, L2HGDH,
L3HYPDH, L3MBTL1, L3MBTL2, LACTB, LACTB2, LAD1, LAMA5, LAMB1, LAMB2, LAMC1, LAMP1, LAMTOR1, LAMTOR2, LAMTOR3, LAMTOR4, LAMTOR5, LANCL1, LANCL2, LAP3, LAPTM4A, LAPTM4B, LARGE2, LARP1, LARP1B, LARP4,
LARP7, LARS1, LARS2, LAS1L, LASP1, LATS1, LATS2, LBR, LBX2, LCA5, LCA5L, LCAT, LCK, LCLAT1, LCMT1, LCMT2, LCOR, LCORL, LDAF1, LDAH, LDHA, LDHD, LDLR, LDLRAD1, LEAP2,
LEKR1, LEMD2, LEMD3, LENG1, LENG8, LENG9, LEO1, LEPR, LEPROT, LEPROTL1, LETM1, LETM2, LETMD1, LGALS1, LGALS3BP, LGALS8, LGALS8-AS1, LGALSL, LGI4, LGMN, LGR4, LGR5, LHFPL5, LHPP, LIAS,
LIAT1, LIG1, LIG3, LIG4, LIM2, LIMA1, LIMD1, LIME1, LIMK2, LIMS1, LIN28B, LIN37, LIN52, LIN54, LIN7A, LIN7B, LIN7C, LIN9, LINC00111, LINC00112, LINC00115, LINC00235, LINC00239, LINC00240, LINC00242,
LINC00261, LINC00273, LINC00313, LINC00324, LINC00339, LINC00467, LINC00475, LINC00479, LINC00482, LINC00526, LINC00574, LINC00612, LINC00862, LINC01011, LINC01465, LINC01547, LINC02249, LINC02875, LINC02897, LINC03040, LINGO1, LINS1, LIPA, LIPG, LIPT1,
LIPT2, LITAF, LLGL1, LLGL2, LLPH, LMAN1, LMAN2, LMAN2L, LMBR1, LMBR1L, LMBRD1, LMBRD2, LMCD1, LMF2, LMLN, LMNA, LMNB1, LMNB2, LMNTD2, LMTK1, LMTK2, LNP1, LNPEP, LNPK, LNX2,
LOC100093631, LOC100128076, LOC100128164, LOC100128361, LOC100128398, LOC100128531, LOC100129046, LOC100129361, LOC100129518, LOC100129917, LOC100130093, LOC100130417, LOC100130451, LOC100130691, LOC100130987, LOC100131347, LOC100131496, LOC100131564, LOC100131655, LOC100131691, LOC100132215, LOC100132352, LOC100132356, LOC100133091, LOC100133315,
LOC100134868, LOC100268168, LOC100272217, LOC100286922, LOC100287015, LOC100287042, LOC100287792, LOC100287944, LOC100288069, LOC100288181, LOC100288842, LOC100288846, LOC100289230, LOC100289361, LOC100289495, LOC100289511, LOC100289561, LOC100294362, LOC100379224, LOC100422737, LOC100499194, LOC100499489, LOC100505478, LOC100505549, LOC100505666,
LOC100505782, LOC100505795, LOC100506023, LOC100506083, LOC100506207, LOC100506368, LOC100506469, LOC100506585, LOC100506713, LOC100506746, LOC100506804, LOC100506844, LOC100506990, LOC100507053, LOC100507194, LOC100507217, LOC100507250, LOC100507373, LOC100507462, LOC100507501, LOC100507537, LOC100507557, LOC100507564, LOC100507577, LOC100507634,
LOC100630918, LOC100630923, LOC113230, LOC143666, LOC145783, LOC145837, LOC148413, LOC148709, LOC150776, LOC153684, LOC154761, LOC200772, LOC220729, LOC256880, LOC257396, LOC283335, LOC283922, LOC284009, LOC284837, LOC284950, LOC285074, LOC286059, LOC286190, LOC286359, LOC339803,
LOC339807, LOC339874, LOC344967, LOC374443, LOC388242, LOC389247, LOC391322, LOC399715, LOC399815, LOC400548, LOC400927, LOC401052, LOC439994, LOC440028, LOC440434, LOC440600, LOC441242, LOC554206, LOC613038, LOC642361, LOC642846, LOC643339, LOC643770, LOC644656, LOC644961,
LOC645166, LOC645513, LOC646626, LOC646762, LOC646862, LOC646903, LOC647323, LOC648987, LOC652276, LOC653486, LOC654342, LOC728175, LOC728323, LOC728613, LOC728730, LOC728743, LOC728752, LOC729506, LOC729970, LOC730101, LOC730102, LOC81691, LOC93622, LOH12CR2, LONP1,
LONP2, LONRF1, LONRF3, LOX, LOXL3, LOXL4, LPA, LPCAT3, LPCAT4, LPGAT1, LPIN1, LPIN2, LPIN3, LPP, LPP-AS2, LPXN, LRBA, LRCH3, LRCH4, LRFN2, LRG1, LRIF1, LRIG1, LRIG2, LRIG3,
LRP1, LRP10, LRP11, LRP12, LRP2BP, LRP4, LRP5, LRP6, LRPAP1, LRPPRC, LRR1, LRRC1, LRRC10B, LRRC24, LRRC27, LRRC28, LRRC36, LRRC37A3, LRRC40, LRRC41, LRRC42, LRRC45, LRRC46, LRRC47, LRRC49,
LRRC57, LRRC58, LRRC59, LRRC61, LRRC75B, LRRC8A, LRRC8B, LRRC8D, LRRFIP2, LRRIQ3, LRSAM1, LRTOMT, LRWD1, LSG1, LSM1, LSM10, LSM11, LSM12, LSM14A, LSM14B, LSM3, LSM4, LSM5, LSM6, LSM7,
LSR, LTA4H, LTAP1, LTBP3, LTBR, LTN1, LTO1, LTV1, LUC7L, LUC7L2, LUC7L3, LURAP1L, LUZP1, LUZP6, LY6S-AS1, LY75, LY75-CD302, LYAR, LYNX1, LYPLA1, LYPLA2, LYPLAL1, LYRM1, LYRM2, LYRM4,
LYRM7, LYRM9, LYSET, LYSMD1, LYSMD3, LYZ, LZIC, LZTFL1, LZTR1, LZTS2, LZTS3, M6PR, MAB21L4, MACF1, MACO1, MACROD1, MACROH2A1, MAD1L1, MAD2L1, MAD2L1BP, MADCAM1, MADD, MAEA, MAF, MAF1,
MAFB, MAFG, MAFG-AS1, MAGEF1, MAGI1, MAGI2, MAGI2-AS3, MAGI3, MAGOH, MAGOHB, MAIP1, MAK, MAK16, MAL2, MALAT1, MALSU1, MALT1, MAML1, MAML2, MAML3, MAMSTR, MAN1A1, MAN1A2, MAN1B1, MAN2A1,
MAN2A2, MAN2B1, MAN2C1, MANBA, MANBAL, MANEA, MANF, MANSC1, MAOB, MAP1LC3B, MAP1S, MAP2K1, MAP2K2, MAP2K3, MAP2K5, MAP2K6, MAP2K7, MAP3K1, MAP3K11, MAP3K12, MAP3K13, MAP3K14, MAP3K3, MAP3K4, MAP3K6,
MAP3K7, MAP3K8, MAP3K9, MAP4, MAP4K1, MAP4K2, MAP4K3, MAP4K4, MAP4K5, MAP7D1, MAPDA, MAPK1, MAPK13, MAPK14, MAPK1IP1L, MAPK3, MAPK6, MAPK7, MAPK8IP3, MAPK9, MAPKAP1, MAPKAPK3, MAPKAPK5, MAPKAPK5-AS1, MAPKBP1,
MAPRE1, MAPRE2, MAPT, MARCHF2, MARCHF3, MARCHF5, MARCHF6, MARCHF7, MARCHF8, MARCHF9, MARCKS, MARF1, MARK2, MARK3, MARS1, MARS2, MARVELD2, MASP1, MASP2, MAST2, MASTL, MAT1A, MAT2A, MATCAP1, MATCAP2,
MATN3, MATR3, MAU2, MAVS, MAX, MAZ, MBD1, MBD2, MBD3, MBD4, MBD5, MBD6, MBIP, MBL2, MBLAC1, MBLAC2, MBNL1, MBNL2, MBNL3, MBOAT7, MBTD1, MBTPS1, MBTPS2, MC1R, MCAT,
MCCC1, MCCC2, MCCD1, MCEE, MCF2L, MCF2L-AS1, MCFD2, MCL1, MCM10, MCM2, MCM3, MCM3AP, MCM4, MCM7, MCM8, MCMBP, MCOLN1, MCPH1, MCRIP1, MCRIP2, MCRS1, MCTS1, MCTS2, MCU, MCUR1,
MDC1, MDH1, MDH1B, MDH2, MDK, MDM2, MDM4, MDN1, MDP1, MEA1, MEAF6, MEAK7, MED1, MED10, MED11, MED13, MED15, MED16, MED17, MED18, MED19, MED20, MED21, MED22, MED23,
MED24, MED25, MED26, MED28, MED29, MED30, MED31, MED4, MED6, MED7, MED8, MED9, MEF2A, MEF2B, MEF2D, MEGF8, MEGF9, MEIG1, MEIS1, MEIS2, MELK, MEMO1, MEN1, MEP1A, MEPCE,
MERTK, MESD, MESP1, MESP2, MEST, MET, METAP1, METAP1D, METAP2, METTL1, METTL13, METTL14, METTL15, METTL16, METTL17, METTL18, METTL21A, METTL22, METTL23, METTL25, METTL25B, METTL26, METTL27, METTL2A, METTL2B,
METTL3, METTL4, METTL5, METTL6, METTL8, METTL9, MEX3A, MEX3B, MEX3C, MFAP1, MFAP3, MFAP3L, MFN1, MFN2, MFNG, MFSD1, MFSD11, MFSD12, MFSD8, MGAT1, MGAT2, MGAT4A, MGAT4B, MGC72080, MGME1,
MGMT, MGRN1, MGST1, MGST2, MGST3, MIA2, MIB1, MIB2, MICALL2, MICOS10, MICOS10-NBL1, MICOS13, MICU1, MICU2, MICU3, MID1IP1, MIDEAS, MIDN, MIEF1, MIEF2, MIEN1, MIER1, MIER2, MIF, MIF4GD,
MIGA1, MIGA2, MIIP, MIMS1, MIMS2, MIMT1, MINDY1, MINDY2, MINDY3, MINK1, MINPP1, MIOS, MIPOL1, MIR101-2, MIR1181, MIR1185-1, MIR1224, MIR1227, MIR1229, MIR1250, MIR1252, MIR1260B, MIR1281, MIR1282, MIR1292,
MIR130A, MIR130B, MIR135B, MIR141, MIR143, MIR145, MIR146B, MIR148A, MIR152, MIR153-1, MIR1538, MIR1539, MIR17, MIR17HG, MIR181A2HG, MIR181B2, MIR18A, MIR1908, MIR191, MIR1915, MIR1915HG, MIR1976, MIR19A, MIR19B1, MIR200C,
MIR20A, MIR21, MIR210, MIR210HG, MIR2110, MIR22, MIR2277, MIR22HG, MIR2861, MIR300, MIR301B, MIR30B, MIR30C1, MIR3124, MIR3128, MIR3131, MIR3142, MIR3143, MIR3148, MIR3150B, MIR3153, MIR3175, MIR3176, MIR3178, MIR3180-1,
MIR3180-2, MIR3180-3, MIR3180-4, MIR3180-5, MIR3184, MIR3185, MIR3188, MIR3189, MIR3190, MIR3191, MIR3193, MIR3199-1, MIR3199-2, MIR320A, MIR320C1, MIR33B, MIR3610, MIR3613, MIR3615, MIR3622A, MIR3622B, MIR3648-1, MIR3649, MIR3650, MIR3651,
MIR3652, MIR3654, MIR3655, MIR3656, MIR3661, MIR3675, MIR3678, MIR3682, MIR3684, MIR3687-1, MIR3692, MIR375, MIR376A1, MIR376A2, MIR376B, MIR376C, MIR378D2, MIR3912, MIR3913-1, MIR3913-2, MIR3917, MIR3925, MIR3926-1, MIR3926-2, MIR3928,
MIR3936HG, MIR3939, MIR3944, MIR3960, MIR423, MIR425, MIR4257, MIR4258, MIR4309, MIR4313, MIR4317, MIR4426, MIR4429, MIR4434, MIR4437, MIR4442, MIR4449, MIR4453, MIR4453HG, MIR4466, MIR4469, MIR4470, MIR4479, MIR4488, MIR4492,
MIR4505, MIR4515, MIR4519, MIR4521, MIR4522, MIR4523, MIR4530, MIR4638, MIR4645, MIR4647, MIR4651, MIR4655, MIR4664, MIR4665, MIR4672, MIR4673, MIR4678, MIR4687, MIR4690, MIR4692, MIR4707, MIR4716, MIR4726, MIR4727, MIR4729,
MIR4733, MIR4734, MIR4738, MIR4741, MIR4754, MIR4756, MIR4757, MIR4761, MIR4781, MIR4784, MIR4792, MIR4795, MIR483, MIR484, MIR548H2, MIR549A, MIR554, MIR564, MIR589, MIR611, MIR618, MIR629, MIR632, MIR636, MIR638,
MIR639, MIR654, MIR658, MIR659, MIR663A, MIR663B, MIR7-3, MIR7-3HG, MIR760, MIR762, MIR92B, MIR933, MIRLET7I, MIS12, MIS18A, MIS18BP1, MISO1, MISP, MITD1, MIX23, MIXL1, MKI67, MKKS, MKNK1, MKNK2,
MKRN1, MKRN2, MKS1, MLEC, MLF2, MLH1, MLH3, MLKL, MLLT1, MLLT10, MLLT11, MLLT6, MLST8, MLX, MLXIP, MLXIPL, MLYCD, MMAA, MMAB, MMACHC, MMADHC, MMD, MMP11, MMP14, MMP15,
MMS19, MMS22L, MMUT, MNAT1, MND1, MNMIP1, MNT, MNX1, MOAP1, MOB1A, MOB1B, MOB2, MOB3A, MOB3C, MOB4, MOCOS, MOCS2, MOCS3, MOGAT1, MOGAT2, MOGAT3, MOGS, MOK, MON1A, MON1B
